# embryonic/larval dorsal tracheal branch 5

Organism: Drosophila melanogaster
Source: FlyBase phenotype annotations (phenotypic class, or the anatomical structure affected)

Any embryonic/larval dorsal tracheal branch (FBbt:00000265) that is part of some tracheal metamere 5 (FBbt:00005030).

Genes whose perturbation gives this phenotype (3):
- esg (escargot): esg<35Ce-1> PMID:8951068; esg<G66> PMID:8951068; esg<35Ce-3> PMID:8951068
- tkv (thickveins): tkv<8> (embryonic stage) PMID:7720555
- Sec5 (Secretory 5): Sec5<E10> PMID:18083504

Identifier: FBbt:00000270
Synonyms: DB5
Parent terms: is a embryonic/larval dorsal tracheal branch; part of tracheal metamere 5
